Organism: Dictyostelium discoideum
Source: Gene Ontology annotations
Aspect: molecular function
Evidence codes: IBA biological aspect of ancestor; IDA direct assay; IEA electronic annotation

Genes annotated directly (2):
- scsB (GTP-specific succinyl-CoA synthetase beta subunit): enables, IEA; IBA
- scsA (GTP-specific succinyl-CoA synthetase alpha subunit): enables, IDA PMID:8448193; IEA; IBA

GO term: succinate-CoA ligase (GDP-forming) activity
Catalysis of the reaction: GTP + succinate + CoA = GDP + succinyl-CoA + phosphate.
Identifier: GO:0004776
Parent terms: is a succinate-CoA ligase activity
